PMC8095246-DataSheet 1.docx-0-Up-regulated DEGs In Tumor 2
Homo sapiens, Enrichr library Rummagene signatures

Study: PMC8095246
Set type: gene sets mined from supplementary tables of open-access papers
Resource: https://rummagene.com/

Labelled up (218):
MMP7, EZH2, MAL, PSG8, EFEMP1, NEDD4L, SFN, DSG2, TREM1, CHRDL1, FERMT1, KLF6, RRAS, HMGB3, LRRN3, SERPINB5, NCAPG2, SEMA6A, ANGPT1, HIGD1B, RXFP1, CDC20, PSG9, LYVE1, JAM2,
ARHGAP6, CAMK2N1, IGFBP3, SLC6A14, DSP, LIMCH1, CEACAM5, SLC12A8, AGR3, AKR1B10, TMEM100, APOBEC3F, APOBEC3D, PCOLCE2, MS4A2, ANKRD22, BMAL2, SLC7A5, CXCL3, KISS1R, CAPN3, APOBEC3G, PCDH17, SPINK1, EMP2,
SLC6A4, RGN, RSPH1, WFDC1, MYOCD, HPGD, SELP, CXCL2, SCN7A, CDKN3, CKS1B, P2RY14, RBMS3, PLEK2, CCNE2, UGT8, APOBEC3H, MFAP2, HYAL1, OLFML1, CD36, SCGB1A1, SLCO2A1, BMP2, CENPF,
PRICKLE2, SFTPD, GJB6, CYBRD1, BIRC5, AOC3, CEACAM6, CDCA5, AKR1B15, BCHE, SEMA3E, ZFP36, NPNT, MAP7D2, CEACAM1, ADAMTS1, SOX7, CRYAB, CDCA7, SPC25, CD52, CDH3, VSIG2, MMP28, DUOX1,
PTPN21, PTGFRN, ADRB1, MYCT1, GRK5, FXYD6P3, KCNT2, KDR, AQP1, FHL5, PTGDS, GPIHBP1, SYNC, KANK3, LRRC36, CSF3, ANXA3, PGC, CSRNP1, HLF, RAMP2, THBD, AQP4, BTNL9, CEACAM7,
PCLAF, SOCS2, PSG7, FAT4, CFL2, SHCBP1, TCF21, CXCL14, CXCL13, CLDN5, SLC19A3, COL10A1, SPAG4, CDO1, PLAC8, KIF20A, MAD2L1, SCGB3A2, SASH1, H2BC5, CDH5, LGSN, SUSD2, CALCRL, MMP13,
SLC39A8, AGTR2, PLLP, PEBP4, ASF1B, TMOD1, IGF2BP3, MCM2, TMEM47, TRHDE, CCNB1, PODXL, FXYD6, DLC1, MCM4, CA4, GKN2, S100A2, COL1A1, RTKN2, TM6SF1, PSG3, HJURP, MMP1, ICAM4,
CKAP2L, VEPH1, TENT5B, FILIP1, CDC45, SCARA5, GJB2, FMO3, GIMAP8, FRMD3, PALMD, FOXM1, FRY, ID1, PSAT1, DNAJC12, CCDC69, COL5A2, DACH1, ABCA6, GPM6A, TRPC6, ZBBX, CLDN10, PSG4,
APOBEC3B, NTN4, PROS1, CAV1, LHFPL6, GPC3, FGD5, FBLN5, ZBTB16, OIP5, CYP4B1, PDK4, PSG1, S100A4, PSG6, TMEM139, SULF1, CXCL1
